hepatitis A
Xenopus laevis, Alliance of Genome Resources disease annotations

A viral hepatitis that results in inflammation located in liver, has material basis in Hepatitis A virus (Hepatovirus ahepa), which is transmitted by ingestion of contaminated food or water, or transmitted by direct contact with an infected person. The infection has symptom fever, has symptom fatigue, has symptom loss of appetite, has symptom nausea, has symptom vomiting, has symptom abdominal pain, has symptom clay-colored bowel movements, has symptom joint pain, and has symptom jaundice.

Identifier: DOID:12549
Synonyms: infectious hepatitis; viral hepatitis A; viral hepatitis, type A
Parent terms: is a Enterovirus Infections; is a Human Viral Hepatitis
Evidence codes: IEA electronic annotation

Associated genes (9):
- ace.L (angiotensin I converting enzyme L homeolog): implicated via orthology, IEA based on ACE (Hsa)
- ctla4.L (cytotoxic T-lymphocyte associated protein 4 L homeolog): marker via orthology, IEA based on CTLA4 (Hsa)
- ctla4.S (cytotoxic T-lymphocyte associated protein 4 S homeolog): marker via orthology, IEA based on CTLA4 (Hsa)
- pdcd1.L (programmed cell death 1 L homeolog): marker via orthology, IEA based on PDCD1 (Hsa)
- pdcd1.S (programmed cell death 1 S homeolog): marker via orthology, IEA based on PDCD1 (Hsa)
- tnf.L (tumor necrosis factor L homeolog): marker via orthology, IEA based on TNF (Hsa)
- tnf.S (tumor necrosis factor S homeolog): marker via orthology, IEA based on TNF (Hsa)
- xrcc1.L (X-ray repair complementing defective repair in Chinese hamster cells 1 L homeolog): implicated via orthology, IEA based on XRCC1 (Hsa)
- xrcc1.S (X-ray repair complementing defective repair in Chinese hamster cells 1 S homeolog): implicated via orthology, IEA based on XRCC1 (Hsa)
